ZNF623 (zinc finger protein 623)
Homo sapiens, DoRothEA, low-confidence levels D and E

Confidence scale: A (highest, curated) to E (lowest, predicted from motifs or co-expression)

Confidence E, positive mode of regulation (381):
AASDH, ACOT13, ACTL6A, ACVR2B, ADNP, AKAP10, AMER1, ANAPC4, ANKIB1, ANKRD27, ANKRD46, ANKRD49, AP3M1, AP4E1, AP4M1, ARID1A, ARL10, ASB7, ATM, ATXN7L3B, BBS10, BCDIN3D, BICRAL, BTRC, C10orf88,
C15orf40, C18orf32, C2CD3, C2orf42, C9orf85, CASP6, CASP8AP2, CCDC121, CCDC127, CCDC142, CCDC93, CDAN1, CDC23, CDK13, CEP104, CEP19, CEP89, CEP97, CEPT1, CGGBP1, CHTF8, CMTR2, CNEP1R1, COG8, CPOX,
CRKL, CRNKL1, CSNK1G1, CTCF, CYB561D1, CYP20A1, DCAF10, DCAF17, DCAF7, DCTN5, DFFA, DFFB, DNAJC16, DNAJC9, DPY19L4, DROSHA, DYRK2, EDRF1, EIF2AK2, EIF4ENIF1, ERCC4, ETAA1, EXD2, EXOSC3, EYA3,
FAM217B, FANCF, FBH1, FBXO45, FERRY3, FITM2, FKBP15, FSAF1, GABPA, GEMIN6, GIN1, GLE1, GOLPH3L, GOPC, GPALPP1, GPATCH11, GPR108, GPR180, GPRASP3, GTF2E1, GTF3C3, HDHD2, HEATR6, HERPUD2, HP1BP3,
ICE2, INIP, INTS8, JADE2, JRK, JRKL, KANSL1, KBTBD6, KBTBD7, KCTD21, KDM4A, KLHL12, KLHL28, KLHL9, KMT5B, KRCC1, KRIT1, LATS1, LIG4, LMBRD2, LNPEP, LRIF1, LYSMD1, LZIC, MBLAC2,
MED17, MED20, MED28, MEN1, METTL13, METTL18, METTL2B, MGA, MIA3, MLH3, MPHOSPH8, MRFAP1L1, MRPL35, MRPL50, MRPS14, MSL2, MTERF1, MTNAP1, MTO1, MTRES1, MTRFR, NCOA5, NEK4, NFXL1, NHLRC2,
NOL8, NSD3, NUMB, NUP62, NVL, OBI1, PABIR1, PANK2, PAPOLA, PAPOLG, PARG, PCMTD2, PDCD7, PEX12, PGBD2, PGBD4, PHAF1, PHF14, PIGC, PIGM, PIP4K2B, POFUT3, POGK, POLH, PPHLN1,
PPID, PPP1R21, PPP1R3D, PRIMPOL, PRMT2, PRR14L, PTCD2, PTGR3, PUM2, PURA, PWWP2A, PYGO2, RAE1, RBBP5, RBL1, RBM12B, RBM23, RBM4, RBM45, RBM48, RBM4B, RFX1, RIMOC1, RNASEL, RNF20,
RNF214, RNF34, RPAP1, RPAP2, RPP38, RPRD2, RSBN1L, RSF1, SASS6, SBNO1, SENP8, SETD4, SIKE1, SKP2, SLC30A6, SLC35D1, SLC38A9, SLC7A6OS, SLF2, SMARCAD1, SMG1, SMG7, SNAPC3, SNRNP48, SNX27,
SOCS7, SOS1, SP1, SPIN3, SUCO, SUGT1, SUPT20H, TAF4, TARDBP, TASOR, TBCCD1, TCEANC, TCEANC2, TCF20, TCHP, TEFM, TENT4B, TFCP2, THAP1, THAP10, THAP6, TIMM21, TIRAP, TM9SF4, TMEM170A,
TMEM68, TMEM79, TNPO3, TOGARAM1, TRIM23, TRIM32, TRIM4, TRIM41, TRIM65, TRIM68, TRIP11, TRMT10A, TRMT1L, TSLIG2, TTC5, TTC9C, TTI1, TUBGCP4, UBN2, UBQLN2, USP28, UTP14C, VCPIP1, VHL, VMA12,
VPS26B, VPS35, VPS50, WDCP, WDR5B, WDR89, WIPF2, XPO1, YIPF4, ZBED8L, ZBTB1, ZBTB14, ZBTB26, ZBTB34, ZBTB41, ZBTB6, ZC3H10, ZCCHC9, ZFP14, ZFP3, ZFP30, ZFP62, ZFP64, ZFP69, ZFP82,
ZKSCAN3, ZKSCAN4, ZKSCAN5, ZKSCAN7, ZMYM1, ZMYM4, ZNF112, ZNF132, ZNF174, ZNF175, ZNF180, ZNF181, ZNF184, ZNF197, ZNF2, ZNF202, ZNF225, ZNF227, ZNF234, ZNF24, ZNF250, ZNF253, ZNF260, ZNF264, ZNF28,
ZNF284, ZNF319, ZNF320, ZNF322, ZNF329, ZNF354A, ZNF383, ZNF397, ZNF398, ZNF41, ZNF420, ZNF429, ZNF470, ZNF501, ZNF502, ZNF510, ZNF526, ZNF549, ZNF550, ZNF555, ZNF557, ZNF561, ZNF585A, ZNF585B, ZNF594,
ZNF605, ZNF607, ZNF616, ZNF619, ZNF626, ZNF646, ZNF691, ZNF696, ZNF70, ZNF701, ZNF737, ZNF74, ZNF766, ZNF772, ZNF776, ZNF780A, ZNF786, ZNF799, ZNF813, ZNF816, ZNF830, ZNF844, ZNF845, ZNF879, ZNF891,
ZSCAN12, ZSCAN22, ZSCAN29, ZSCAN9, ZSWIM1, ZSWIM3
